Gene list: Increased Thymus Weight MP:0004955
Species: Mus musculus
Database: Enrichr library MGI Mammalian Phenotype Level 4 2024
Set type: genes associated with a phenotype
Resource: http://www.informatics.jax.org/

Genes (20):
- Bok (BCL2-related ovarian killer)
- Brca2 (breast cancer 2, early onset)
- Cdkn1b (cyclin dependent kinase inhibitor 1B)
- Cdkn2a (cyclin dependent kinase inhibitor 2A)
- E2f1 (E2F transcription factor 1)
- Ets1 (Ets proto-oncogene 1, transcription factor)
- Fas (Fas cell surface death receptor)
- Gadd45a (growth arrest and DNA-damage-inducible 45 alpha)
- Gprc6a (G protein-coupled receptor, family C, group 6, member A)
- Il10 (interleukin 10)
- Kiss1r (KISS1 receptor)
- Mc2r (melanocortin 2 receptor)
- Ppargc1a (peroxisome proliferative activated receptor, gamma, coactivator 1 alpha)
- Ryr2 (ryanodine receptor 2, cardiac)
- Selenbp1 (selenium binding protein 1)
- Slc22a6 (solute carrier family 22 (organic anion transporter), member 6)
- Thap4 (THAP domain containing 4)
- Trp53 (transformation related protein 53)
- Ttc9 (tetratricopeptide repeat domain 9)
- Vdr (vitamin D (1,25-dihydroxyvitamin D3) receptor)
